# mmu-miR-7040-5p

Organism: Mus musculus
Source: DIANA-TarBase v9

Targets supported by HITS-CLIP (3):
- Dcph1 (damage control phosphatase 1)
- Plxnb1 (plexin B1)
- Tnfrsf12a (tumor necrosis factor receptor superfamily, member 12a)
